# NONHSAG041305

Organism: Homo sapiens
Source: miEAA, NPInter mature

microRNAs (5):
hsa-miR-25-3p, hsa-miR-363-5p, hsa-miR-367-3p, hsa-miR-92a-1-5p, hsa-miR-92b-3p
